# mitochondrial permeability transition pore complex

Organism: Bos taurus
Source: Gene Ontology annotations
Aspect: cellular component
Evidence codes: IBA biological aspect of ancestor; IEA electronic annotation; ISS sequence or structural similarity

A protein complex that connects the inner and outer membranes of animal mitochondria and acts as a pore that can open transiently to allow free diffusion of solutes between the mitochondrial matrix and the cytosol. The pore complex is formed of the voltage-dependent anion channel (VDAC), the adenine nucleotide translocase (ANT) and cyclophilin-D (CyP-D).

Genes annotated directly (9):
- SPG7 (SPG7 matrix AAA peptidase subunit, paraplegin): part of, IEA
- BAX (BCL2 associated X, apoptosis regulator): part of, ISS
- SLC25A6 (solute carrier family 25 member 6): part of, IBA
- SLC25A5 (solute carrier family 25 member 5): part of, ISS; IBA
- VDAC1 (voltage dependent anion channel 1): part of, ISS
- SLC25A4 (solute carrier family 25 member 4): part of, ISS; IBA
- A0A3Q1ME66: part of, IBA
- SLC25A31 (solute carrier family 25 member 31): part of, IBA; IEA; ISS
- PPIF (peptidylprolyl isomerase F): part of, ISS; IBA

Identifier: GO:0005757
Synonyms: mitochondrial PT pore complex; MPTP complex
Parent terms: is a pore complex; is a mitochondrial protein-containing complex; part of mitochondrial envelope
